Gingivitis
Homo sapiens, Enrichr library DisGeNET

Set type: genes associated with a disease
Resource: https://www.disgenet.org

Genes (54):
- ITGAL (integrin subunit alpha L)
- IL6 (interleukin 6)
- TLR2 (toll like receptor 2)
- IL1A (interleukin 1 alpha)
- PLG (plasminogen)
- LTBR (lymphotoxin beta receptor)
- NLRP3 (NLR family pyrin domain containing 3)
- IL10 (interleukin 10)
- TRGV3 (T cell receptor gamma variable 3)
- LYST (lysosomal trafficking regulator)
- TLR4 (toll like receptor 4)
- NOS2 (nitric oxide synthase 2)
- ITGB2 (integrin subunit beta 2)
- PDLIM7 (PDZ and LIM domain 7)
- FERMT1 (FERM domain containing kindlin 1)
- SAMD9 (sterile alpha motif domain containing 9)
- ISG20 (interferon stimulated exonuclease gene 20)
- IL1B (interleukin 1 beta)
- IL18 (interleukin 18)
- CST3 (cystatin C)
- ACACA (acetyl-CoA carboxylase alpha)
- S100A2 (S100 calcium binding protein A2)
- VEGFA (vascular endothelial growth factor A)
- HSPA14 (heat shock protein family A (Hsp70) member 14)
- IL17A (interleukin 17A)
- B4GALT7 (beta-1,4-galactosyltransferase 7)
- JMJD6 (jumonji domain containing 6, arginine demethylase and lysine hydroxylase)
- B3GALT6 (beta-1,3-galactosyltransferase 6)
- FOXP3 (forkhead box P3)
- SMC3 (structural maintenance of chromosomes 3)
- CTSC (cathepsin C)
- LTA (lymphotoxin alpha)
- TRBC1 (T cell receptor beta constant 1)
- IL1RN (interleukin 1 receptor antagonist)
- TRBV20OR9-2 (T cell receptor beta variable 20/OR9-2 (non-functional))
- NLRP2 (NLR family pyrin domain containing 2)
- SELE (selectin E)
- IL12A (interleukin 12A)
- ESR1 (estrogen receptor 1)
- TRB (T cell receptor beta locus)
- TRBV16 (T cell receptor beta variable 16)
- S100A9 (S100 calcium binding protein A9)
- STAT3 (signal transducer and activator of transcription 3)
- KRT6A (keratin 6A)
- CD40LG (CD40 ligand)
- BMS1 (BMS1 ribosome biogenesis factor)
- IL11 (interleukin 11)
- ALMS1 (ALMS1 centrosome and basal body associated protein)
- TNF (tumor necrosis factor)
- IFNG (interferon gamma)
- HTRA1 (HtrA serine peptidase 1)
- IL2RA (interleukin 2 receptor subunit alpha)
- HSPD1 (heat shock protein family D (Hsp60) member 1)
- ITGAM (integrin subunit alpha M)
